Drugs and their targets in the Therapeutic Target Database (DSigDB)
Organism: Homo sapiens

Alcuronium: inhibitor of CHRNA7, CHRFAM7A
Gts-21: agonist of CHRNA7, CHRFAM7A
Methyllycaconitine: antagonist of CHRNA7, CHRFAM7A
TOXIFERINE: inhibitor of CHRNA7, CHRFAM7A
EVP-6124: drug s of CHRNA7, CHRFAM7A
MEM-3454: antagonist of CHRNA7, CHRFAM7A; drug s of CHRNA7, CHRFAM7A
PNU-282987: antagonist of CHRNA7, CHRFAM7A; drug s of CHRNA7, CHRFAM7A
CHEMBL111580: agonist of CHRNB2
CHEMBL54860: inhibitor of CHRNB2, CHRNA4
CHEMBL60792: inhibitor of CHRNB2, CHRNA4
CHEMBL150893: inhibitor of CHRNB2, CHRNA4
CHEMBL331904: inhibitor of CHRNB2, CHRNA4
CHEMBL291498: inhibitor of CHRNB2, CHRNA4
6'-methylepibatidine: inhibitor of CHRNB2, CHRNA4
CHEMBL112221: inhibitor of CHRNB2, CHRNA4
CHEMBL150948: inhibitor of CHRNB2, CHRNA4
Tebanicline: agonist of CHRNB2, CHRNA4
CHEMBL61616: inhibitor of CHRNB2, CHRNA4
predicentrine methiodide: inhibitor of CHRNB2, CHRNA4
Abt-418: agonist of CHRNB2, CHRNA4
CHEMBL345732: inhibitor of CHRNB2, CHRNA4
Sofinicline: multitarget of CHRNB2, CHRNA4; agonist of CHRNB2, CHRNA4; drug s of CHRNB2, CHRNA4
CHEMBL437423: inhibitor of CHRNB2, CHRNA7, CHRFAM7A
homoepibatidine: inhibitor of CHRNB2, CHRNB4, CHRNA4
Boldine: inhibitor of CHRNB2, DRD1, CHRNA4
2-Hydroxyethyl 18-methoxycoronaridinate: inhibitor of CHRNB4
18-Dimethylaminocoronaridine: inhibitor of CHRNB4
15-nor-18-Methoxycornaridine: inhibitor of CHRNB4
18-Methylaminocoronaridine: inhibitor of CHRNB4
18-methoxycoronaridinate 2-methoxyethylamide: inhibitor of CHRNB4
2-Methoxyethyl 18-methoxycoronaridinate: inhibitor of CHRNB4
N,N-Dimethylaminoethyl 18-methoxycoronaridinate: inhibitor of CHRNB4
18-methoxycoronaridinate 2-Hydroxyethylamide: inhibitor of CHRNB4
AGN-PC-0MV2K1: agonist of CHRNB4
2-Acetylaminoethyl 18-methoxycoronaridinate: inhibitor of CHRNB4
Talniflumate: blocker of CLCA1
HYDROXYFASUDIL: inhibitor of ROCK1; activator of CLCN2
Lubiprostone: activator of CLCN2; drug s of CLCN2
arachidonic acid: activator of CLCN2
UNII-ILE26V76EB: drug s of CLU
